cyclin-dependent protein serine/threonine kinase regulator activity
Candida tropicalis MYA-3404, Gene Ontology annotations

Modulates the activity of a cyclin-dependent protein serine/threonine kinase, enzymes of the protein kinase family that are regulated through association with cyclins and other proteins.

Identifier: GO:0016538
Parent terms: is a cyclin-dependent protein kinase regulator activity
Child terms with annotated genes: cyclin-dependent protein serine/threonine kinase inhibitor activity (1)
Aspect: molecular function
Evidence codes: IEA electronic annotation

Genes annotated directly: enables, IEA (5):
CLB4 CLB2 CKS1 CLN3 CCN1

Further genes annotated to more specific terms (1):
SOL1
